Transcription factor: HLF (HLF transcription factor, PAR bZIP family member) (part 2 of 2)
Species: Homo sapiens
Database: UniBind robust binding sites
Method: ChIP-seq peaks with a well-placed motif match, within 1000 bases of a transcription start site; from most of the collection's experiments

Genes with a site, most supported first, continued:
PLD3, C19orf47, BLVRB, SPTBN4, CYP2A6, CYP2G1P, CYP2G2P, EXOSC5, BCKDHA, PCAT19, CXCL17, ENSG00000213904, ZNF428, AC006213.5, ZNF155, ZNF230, ZNF230-DT, ZNF234, ENSG00000289428, ZNF235, ENSG00000267346, TRAPPC6A, BLOC1S3, FOSB, ENSG00000279407,
IRF2BP1, MYPOP, NANOS2, CCDC9, AC008532.1, SULT2A1, PLA2G4C, LMTK3, MAMSTR, FGF21, PPP1R15A, RPL13A, RRAS, SCAF1, MED25, PTOV1, PTOV1-AS1, TBC1D17, AKT1S1, ENSG00000287001, KCNC3, NR1H2, C19orf48P, KLK10, ETFB,
ZNF615, ZNF888, ENSG00000269646, MIR1323, SEPTIN7P8, NLRP12, MYADM, EPS8L1, HSPBP1, BRSK1, SBK2, EPN1, AC006116.5, ZIM2-AS1, ENSG00000268379, ZNF460, ZNF460-AS1, ZNF587, ZSCAN18, ZNF8-ERVK3-1, ZNF8-DT, ZNF8, RPS5, MIR4754, CHMP2A,
SH3YL1, AC113607.1, EIPR1, U91324.1, ID2-AS1, AC104794.3, AC104794.2, ENSG00000230952, GREB1, MIR3681HG, AC009486.1, DDX1, GACAT3, AC008164.1, VSNL1, LINC01376, MIR4757, LINC00954, SDC1, TDRD15, RPS13P4, TP53I3, ITSN2, ENSG00000224220, ASXL2,
SELENOI, ADGRF3, SLC5A6, ATRAID, MPV17, GTF3C2, GTF3C2-AS2, ZNF513, IFT172, ZNF512, ENSG00000259080, CCDC121, GPN1, LOC105374378, AC104695.4, TRMT61B, LCLAT1, NLRC4, BIRC6, BIRC6-AS2, ENSG00000235064, CRIM1, CRIM1-DT, NDUFAF7, CEBPZ,
RMDN2, AC016995.1, LINC02613, DHX57, MORN2, SLC8A1, LOC101929667, AC009413.2, THADA, RHOQ, ATP6V1E2, CRIPT, PIGF, ENSG00000239332, MSH6, FBXO11, LOC100506235, ENSG00000229805, ENSG00000271707, AC010733.2, PUS10, PEX13, COMMD1, PELI1, AC012368.1,
ENSG00000288932, LGALSL, ENSG00000223935, SERTAD2, RN7SL211P, SLC1A4, LINC02576, CEP68, LINC02245, SPRED2, LOC105369167, LINC03050, MEIS1, ENSG00000232046, PPP3R1, PPP3R1-AS1, APLF, FBXO48, GKN2, PCBP1, PCBP1-AS1, TIA1, ENSG00000235289, ENSG00000234896, ZNF638,
RNU6-105P, LOC124900538, EXOC6B, ALMS1P1, DGUOK, MTHFD2, AC073263.2, MOGS, POLE4, AC022210.2, VAMP5, ST3GAL5, IMMT, AC009309.1, KDM3A, INPP4A, UNC50, COA5, MGAT4A, ENSG00000231822, REV1, CHST10, RPL31, AC016738.1, RFX8,
LOC105373514, ENSG00000281162, ENSG00000289167, IL1R1, IL1R1-AS1, SLC67A2, LINC01159, AC012360.2, FHL2, NCK2, AC108868.2, LIMS1, GCC2-AS1, ENSG00000227992, ZC3H6, CKAP2L, PAX8, AC110769.1, DBI, C2orf76, TMEM37, SCTR-AS1, RALB, RNU4ATAC, ENSG00000265451,
TSN, RNU7-182P, ENSG00000234398, ENSG00000288031, NBEAP2, CCNT2, ENSG00000224043, ENSG00000237939, LRP1B, AC079793.1, ENSG00000234119, ENSG00000229143, LOC124900532, MMADHC, MMADHC-DT, CACNB4, ENSG00000283228, AC079790.1, GALNT13, UPP2, AC013731.1, UPP2-IT1, PKP4-AS1, BAZ2B-AS1, TANK,
ENSG00000224467, PSMD14-DT, ENSG00000226121, AC008063.2, SCN2A, CSRNP3, SCN1A, ENSG00000236107, RN7SKP152, SCN9A, RN7SL813P, PPIG, GORASP2, TLK1, SLC25A12, HAT1, DLX1, PDK1, ENSG00000225205, LOC124906146, LINC01960, LINC01305, ATF2, MIR933, AC096649.1,
ENSG00000279160, AC074286.1, HNRNPA3, AC079305.3, MIR4444-1, NFE2L2, AC079305.1, AGPS, AGPS-DT, ENSG00000237655, RBM45, OSBPL6, PRKRA, PLEKHA3, ENSG00000287149, SESTD1, AC093911.1, CWC22, ITPRID2, PDE1A, NCKAP1, NUP35, AC093639.3, AC093639.2, ZC3H15,
CALCRL, AKAP19, INPP1, AC005540.1, STAT1, CAVIN2, ENSG00000233766, ENSG00000213946, SLC39A10, STK17B, COQ10B, SPATS2L, ENSG00000244301, ENSG00000290905, NIF3L1, ORC2, ENSG00000183308, SUMO1, NOP58, NBEAL1, AC007679.1, ZDBF2, AC010731.2, FASTKD2, MDH1B,
AC008269.1, AC083900.1, RNA5SP116, CRYGC, IDH1, IDH1-AS1, ENSG00000288732, FN1, ENSG00000230695, ENSG00000237525, LINC00607, AC122136.1, NHEJ1, CNPPD1, RETREG2, ENSG00000290093, STK11IP, SERPINE2, CCL20, TRIP12, FBXO36, SP140L, SP100, RNU1-93P, NGEF,
NEU2, SAG, UGT1A3, ENSG00000228445, ENSG00000280744, AC084030.1, ENSG00000288857, PER2, ENSG00000283635, ENSG00000286307, HDAC4, HDAC4-AS1, HDLBP, SEPTIN2, FAM110A, RAD21L1, RNU6-917P, SIRPG-AS1, STK35, MRPS26, LZTS3, ENSG00000289183, ENSG00000274949, AP5S1, LINC01433,
RPS4XP2, LOC124900464, CDS2, PCNA, ENSG00000225022, ENSG00000215589, CRLS1, ENSG00000224711, RN7SL547P, TMX4, ENSG00000229766, ENSG00000182621, RPL23AP6, AL136460.1, LOC102606466, AL050320.1, RN7SL864P, FLRT3, RRBP1, SNX5, EEF1A1P34, CFAP61, CRNKL1, LOC105372564, GZF1,
CSTL1, CST13P, CST5, GINS1, HM13-AS1, ID1, ENSG00000289875, TTLL9, POFUT1, PLAGL2, AL121583.1, CDK5RAP1, ENSG00000288878, EIF2S2, ENSG00000231795, TRPC4AP, C20orf173, FER1L4, RNU6-759P, RBM39, ENSG00000289872, MROH8, RPN2, MANBAL, AL034422.1,
SNORA71E, ADIG, ENSG00000289012, AL023803.2, TOP1, ZHX3, RNU6-1018P, ENSG00000215467, OSER1, OSER1-DT, HNF4A-AS1, AL118522.1, SLPI, TNNC2, SNX21, ENSG00000289895, ZNFX1, ZFAS1, SNORD12C, ENSG00000274760, ENSG00000277830, LINC01271, ADNP, ADNP-AS1, DPM1,
MOCS3, AL109930.1, ENSG00000197670, ENSG00000287886, ENSG00000236352, AL109806.2, PHACTR3, ENSG00000228340, HRH3, ADRM1, MIR1-1HG, OGFR, ENSG00000236527, SLC2A4RG, LINC02920, CXADR, JAM2, HEMK2, USP16, AF129075.2, MRAP-AS1, URB1, ENSG00000256073, GART, ITSN1,
LINC01426, RNU6-992P, AP000692.2, CLDN14, AP001429.1, RN7SL678P, KCNJ6, AP001434.1, ENSG00000231123, ENSG00000289445, BRWD1, ENSG00000255568, LCA5L, SH3BGR, MIR6508, MX2, ENSG00000227702, LINC00112, LINC00479, RIPK4, ENSG00000289513, UMODL1, ABCG1, RNA5SP492, TFF1,
PDXK, TMEM97P1, ENSG00000289546, RNU6-859P, TRPM2, ADARB1, SSR4P1, COL18A1-AS2, S100B, ENSG00000289511, IL17RA, SLC25A18, LINC00528, LINC01634, AC000068.2, ENSG00000281548, TXNRD2, COMT, DGCR8, CRKL, HIC2, UBE2L3, IGLVV-66, ENSG00000233720, IGLV6-57,
IGLV1-41, ENSG00000234928, ENSG00000218537, LRRC75B, HPS4, CRYBA4, RN7SL757P, CHEK2, Z93930.3, ZNRF3, EWSR1, GAL3ST1, RNF185, MIR3928, PIK3IP1, ENSG00000228839, DEPDC5, RN7SL305P, RFPL2, SLC5A4-AS1, ENSG00000236054, LARGE1, APOL6, AL049748.1, RBFOX2,
APOL3, APOL4, APOL2, MIR6819, ENSG00000287236, TMEM184B, ENSG00000228620, ENSG00000286144, SUN2, SYNGR1, RPS19BP1, RPL4P6, EP300, MIR1281, RANGAP1, TEF, SREBF2, CENPM, NDUFA6, NDUFA6-DT, PACSIN2, PARVG, AL008718.3, KIAA0930, Z95331.1,
BRD1, DENND6B, MIOX, NCAPH2, LMF2, KLHDC7B-DT, ENSG00000289947, CHKB, CHKB-DT, ENSG00000288831, TRNT1, ENSG00000275981, SRGAP3, SRGAP3-AS4, SETD5, JAGN1, CRELD1, VHL, GHRL, ATP2B2, ATG7, PPARG, MKRN2, IQSEC1, LINC01267,
CAPN7, ANKRD28, AC090953.2, UBE2E2, NR1D2, NKIRAS1, ENSG00000228791, SLC4A7, AZI2, ZCWPW2, ENSG00000283563, ENSG00000287774, LOC124900559, POLE4P1, GLB1, TMPPE, AC097359.3, ITGA9, CTDSPL, ENSG00000290076, VILL, MYD88, XYLB, AC092053.2, RPSA,
SNORA6, SNORA62, TRAK1, CCDC13-AS1, ABHD5, LINC01988, LZTFL1, AC099782.2, LRRC2, SETD2, ENSG00000227398, SPMIP3P1, RPS27P30, MAP4, FBXW12, COL7A1, CELSR3, ENSG00000228350, ARIH2, ARIH2OS, WDR6, BSN, BSN-DT, AC105935.2, HYAL3,
NAA80, AC096920.1, POC1A, ENSG00000280003, NISCH, UQCC5, ENSG00000243696, MUSTN1, PDHA1P1, DNASE1L3, ABHD6, RPP14, HTD2, ACOX2, RPL10AP6, ATXN7, LINC00994, AC114401.1, ENSG00000290077, FOXP1, MTCO3P47, CADM2, RIOX2, ST3GAL6, ENSG00000239445,
COL8A1, FILIP1L, ENSG00000184220, TFG, RPL24, ENSG00000244119, NXPE3, NFKBIZ, AC020651.2, BBX, HHLA2, ENSG00000242242, PLCXD2, PHLDB2, TAGLN3, SLC35A5, ATG3, NAA50, MIR4796, ENSG00000242816, NR1I2, ENSG00000288662, NDUFB4, HGD, POLQ,
FBXO40, RNU4-62P, RN7SL172P, GOLGB1, EAF2, IQCB1, SLC15A2, CSTA, SLC49A4, SEC22A, ENSG00000244286, DAGARR, ZNF148, ENSG00000289324, LOC105374088, AC084035.1, RUVBL1, RAB7A, AC097105.1, ATP2C1, ENSG00000251011, PCCB, STAG1, STAG1-DT, ARMC8,
FOXL2, FOXL2NB, RNF7, ENSG00000285558, ENSG00000242390, ENSG00000244358, ENSG00000279320, CP, AC093001.2, ENSG00000240216, TM4SF4, WWTR1-AS1, WWTR1, PFN2, SIAH2, ENSG00000289005, LOC124909446, MED12L, GPR171, P2RY12, AADACP1, AADAC, LOC124909451, ENSG00000238755, AC104831.1,
SLC33A1, ENSG00000284952, LOC105374174, SSR3, LEKR1, LINC00881, ENSG00000289409, AC092944.1, ENSG00000241383, SEC62, FHL1P1, PLD1, TNFSF10, ENSG00000224611, GNB4, RPL29P34, TTC14, TTC14-DT, FXR1, ENSG00000233576, ALG3, EEF1AKMT4, EEF1AKMT4-ECE2, FAM131A, ENSG00000229704,
MAP3K13, NMRAL2P, ETV5, DNAJB11, TBCCD1, AHSG, HRG, ENSG00000197099, KNG1, SNORA63B, SNORD2, BCL6, ENSG00000289331, ENSG00000290021, AC092941.1, AC092941.2, LINC02026, LINC02028, LOC102724877, AC117469.1, ENSG00000232873, XXYLT1, TFRC, LINC00885, ENSG00000289219,
RNU6-646P, NCBP2, NCBP2AS2, ENSG00000233487, DLG1, ENSG00000286870, ENSG00000289828, LOC105374308, AC128709.3, DRC9, RPL35A, MYL5, AC139887.3, CTBP1, CTBP1-DT, LINC02171, JAKMIP1-DT, KIAA0232, ACOX3, TRMT44, ENSG00000249219, SLC2A9-AS1, WDR1, BOD1L1, MIR5091,
ENSG00000250634, CC2D2A, ZBED11, ENSG00000288606, CLRN2, LCORL, ENSG00000244538, PPARGC1A, ATP5MGP3, SMIM20, RBPJ, MIR5591, SMIM14, SMIM14-DT, PDS5A, MIR4802, TMEM33, ENSG00000249771, GNPDA2, LRRC66, DANCR, LOC107986281, ENSG00000250815, ENSG00000251111, ENSG00000205682,
CENPC, UBA6, LOC100422188, UGT2B15, UGT2B10, ENSG00000251685, UGT2B7, ENSG00000215110, UGT2B4, ODAM, JCHAIN, RUFY3, RNU6-784P, AC009570.1, COX18, ALB, CXCL2, ENSG00000289241, AC093677.2, G3BP2, USO1, RNU2-16P, CXCL9, AC034139.1, RNU6-1187P,
CCNG2, MRPL1, AC092542.1, CFAP299, RASGEF1B, AC124016.2, ENSG00000274154, RMP24P1, ARHGAP24, AFF1, ENSG00000284968, C4orf36, LOC100419572, TIGD2, GPRIN3, SMARCAD1, SMARCAD1-DT, BMPR1B, ADH5, LOC100507053, ADH4, ADH1B, MTTP, TRMT10A, ENSG00000251309,
NFKB1, UBE2D3, CISD2, SLC9B1, BDH2, ENSG00000248740, TET2, ENSG00000250740, RPL34, RPL34-DT, AC107071.1, SEC24B-AS1, SEC24B, ELOVL6, ENSG00000288913, ZNF969P, ENSG00000288692, LOC105377366, LINC02945, FAM241A, ALPK1, ANK2, CAMK2D, NDST3, METTL14,
METTL14-DT, EXOSC9, LOC124900774, SPRY1, LINC01091, HSPA4L, PLK4, PGRMC2, SCLT1, C4orf33, SLC7A11, AC109927.2, ELF2, RAB33B, RAB33B-AS1, SCOC, ENSG00000196951, CLGN, MGAT4D, ENSG00000280262, TBC1D9-AS1, TBC1D9, ENSG00000273472, GAB1, OTUD4,
SMAD1, NR3C2, FBXW7, MIR4453HG, MIR4453, MND1, TMEM131L, PLRG1, FGG, ETFDH, C4orf46, FNIP2, PSME2P3, RAPGEF2, NAF1, RN7SKP105, AC080079.2, RNY4P17, CLCN3, LINC02275, AGA, LINC01098, ENSG00000227765, IRF2, IRF2-DT,
AC099343.4, ACSL1, AC084871.1, SLC25A4, CYP4V2, F11, LOC107986337, ENSG00000250523, ENSG00000275826, FRG1-DT, ENSG00000248925, PDCD6, PDCD6-AHRR, TPPP, ENSG00000289088, ZDHHC11B, LOC124906471, ZDHHC11, LPCAT1, ICE1, ICE1-DT, TENT4A, LINC02212, DAP, DAP-DT,
ANKH, RETREG1, MYO10, RNU6-363P, AC022447.6, SUB1, TARS1, ENSG00000249572, AMACR, ENSG00000289791, ENSG00000250140, PRLR, SKP2, SLC1A3, ENSG00000248461, EGFLAM-AS1, LIFR, LIFR-AS1, AC008964.1, SELENOP, AC008875.1, AC025171.4, CCL28, PAIP1, MRPS30,
MRPS30-DT, PARP8, ENSG00000289056, MOCS2, MOCS2-DT, ARL15, ENSG00000288957, MIR449B, MIR449C, AC008914.1, IL6ST, IL6ST-DT, ENSG00000237705, GPBP1, PDE4D, PDE4D-AS1, ERCC8, NDUFAF2, ENSG00000251682, KIF2A, SREK1, AC025442.1, MAST4, TILRLS, PIK3R1,
AK6, RAD17, TAF9, BDP1, PTCD2, MRPS27, TNPO1, ENSG00000249085, ENSG00000249293, ENSG00000271714, ENSG00000242198, ZBED3, ZBED3-AS1, PDE8B, ENSG00000254310, RNY3P1, HOMER1, LOC124901013, ATG10, AC008885.2, VCAN-AS1, COX7C, CCNH, ENSG00000285190, ARRDC3-AS1,
MCTP1, CAST, CHD1, LOC100289230, ENSG00000273957, GIN1, PPIP5K2, PJA2, ENSG00000251627, NREP, ENSG00000224032, HMGB3P16, FEM1C, ENSG00000251118, AC010267.1, DTWD2, SRFBP1, LOX, ENSG00000248752, LMNB1, LMNB1-DT, HNRNPKP1, FBN2, MIR4633, LYRM7,
RAD50, SEPTIN8, LOC105379178, ENSG00000280104, CDKL3, UBE2B, ENSG00000273345, SLC25A48-AS1, AC002428.1, LECT2, SMAD5-AS1, TRPC7, HNRNPA0, AC106791.2, ENSG00000287067, ETF1, ENSG00000289155, HSPA9, ENSG00000280987, SLC23A1, ENSG00000249215, CYSTM1, SRA1, CD14, PCDHA12,
DIAPH1, ENSG00000226040, GNPDA1, SPRY4, ARHGAP26, ENSG00000230789, ENSG00000279679, NR3C1, MIR5197, SH3RF2, ENSG00000248493, RPL35AP17, ENSG00000239602, LARS1, C5orf46, AFAP1L1, AC022100.1, MIR378A, NDST1, GPX3, GM2A, G3BP1, ATOX1, LOC100652758, HAND1,
AC026688.2, LARP1, MRPL22, HAVCR2, MED7, ENSG00000253422, AC091979.2, RNF145, LINC01932, LOC124900203, SLU7, ATP10B, AC011363.1, LINC02159, HMMR, NUDCD2, FBLL1, LOC105377730, ENSG00000289170, ATP6V0E1, STC2, ENSG00000253959, ENSG00000253428, CPEB4, ENSG00000248929,
AC091393.2, THOC3, RNF44, RN7SL684P, SNCB, EIF4E1B, FGFR4, PDLIM7, DDX41, NHP2, ENSG00000289726, CLK4, AC136628.1, ENSG00000253520, HNRNPH1, CANX, HMGB3P22, MIR4638, SNORD96A, MARK2P18, ENSG00000289842, ENSG00000285603, MYLK4, NQO2, NQO2-AS1,
BPHL, LINC02525, TUBB2B, ENSG00000288840, RPS25P7, AL138831.2, ENSG00000288904, ECI2, AL136309.4, CDYL, TFB2MP1, FARS2-AS1, FARS2-AS2, ENSG00000279368, AL031123.2, ENSG00000288860, ENSG00000203498, BLOC1S5, BLOC1S5-TXNDC5, EEF1E1, LOC105374910, ENSG00000265818, ENSG00000285219, TMEM14C, TMEM14B,
TMEM14B-DT, ENSG00000272162, ENSG00000290062, ADTRP, LOC101928253, GFOD1, NOL7, ENSG00000261071, ENSG00000286316, JARID2, JARID2-AS1, AL137003.2, ENSG00000288812, ENSG00000219314, KIF13A, CDKAL1, SOX4, KAAG1, MRS2, GPLD1, LINC02828, ARMH2, SLC17A2, ENSG00000234816, H2BC3,
H3C3, H1-2, HFE, H4C3, RPS10P1, H4C5, H3C6, HMGN4, LOC105374988, ABT1, ENSG00000237154, AL031118.1, H2BC13, H2AC13, ENSG00000217862, H3C10, H4C11, H4C12, H2BC15, H2AC15, H1-5, OR2B8, OR1F12P, ZNF165, ZSCAN16,
ZKSCAN8, ZSCAN31, SCAND3, SCAND3-AS1, COX8CP1, ENSG00000287279, ENSG00000224157, OR2I1, ENSG00000270896, ENSG00000227262, HLA-K, RNF39, TRIM40, TRIM39, HCG18, ENSG00000270604, LINC02569, HCG20, MUC22, POLR2LP1, HCG27, AL662844.4, MICA, ENSG00000288587, MCCD1,
RPL15P4, DDX39B, SNORD84, PRRC2A, ENSG00000289375, CSNK2B, GPANK1, ENSG00000263020, SNORD52, SNHG32, CFB, WHR1, DXO, AGPAT1, HLA-DMA, ENSG00000248993, RNY4P10, PFDN6, WDR46, MIR6834, KIFC1, BAK1, RPS10, RPS10-NUDT3, ILRUN,
SNRPC, BLTP3A, SRPK1, SRSF3, RNU1-88P, ENSG00000204110, ZFAND3, TREM1, TFEB, BICRAL, ENSG00000231113, MIR6780B, VEGFA, LOC105375070, AL109615.4, RCAN2, RCAN2-DT, ENSG00000216813, RN7SL580P, EFHC1, PAQR8, ENSG00000270382, SREK1IP1P2, GSTA9P, KILH,
LINC01564, ENSG00000218143, TINAG, KIAA1586, PTP4A1, AL135905.1, LOC128125822, PHF3, FAM135A, MTO1, SLC17A5, LOC105377862, IRAK1BP1, PHIP, AL356776.2, ENSG00000261970, ENSG00000279659, LOC100422671, LINC02542, IBTK, LAP3P1, NT5E, SYNCRIP, SNORD50B, C6orf163,
UBE2J1, TSTD3P, LINC02532, RNU6-1299P, SOBP, AFG1L, ENSG00000279498, FOXO3, CEP57L1, ZBTB24, ZBTB24-DT, WASF1, ENSG00000287268, LOC105377940, AMD1, SLC16A10, SLC60A2, SLC60A2-DT, TUBE1, FAM229B, ENSG00000289925, MROCKI, ENSG00000287933, DSE, TSPYL1,
CALHM4, ENSG00000218180, ENSG00000286299, NCOA7, NCOA7-AS1, TRMT11, ENSG00000217404, ECHDC1, AL034349.1, EPB41L2, MED23, ENPP3, LINC01013, STX7, VNN1, VNN3P, VNN2, SLC2A12, ENSG00000290029, LINC03002, AL121970.1, ENSG00000213117, ENSG00000286646, MAP3K5, IFNGR1,
LINC02539, NHSL1, LINC01625, LOC102723690, ENSG00000287820, ENSG00000288714, HIVEP2, AIG1, ENSG00000229017, PEX3, PLAGL1, UTRN, AL138916.1, AL138916.2, STXBP5-AS1, AL359382.2, ENSG00000289045, KATNA1, LOC645967, LOC124901527, IYD, MTHFD1L, ESR1, AL590867.1, IPCEF1,
LOC100421330, AL596202.1, TFB1M, ARID1B, SRP72P2, EZR, ENSG00000213076, SOD2, ENSG00000213073, PLG, PACRG, PRKN, AL450345.1, ENSG00000112541, ENSG00000280850, ENSG00000280057, AL121935.2, UNC93A, TTLL2, ENSG00000289838, PHF10, AL354892.1, AL354892.2, PDCD2, GPR146,
GNA12, TNRC18, ENSG00000290091, RNU6-218P, USP42, DAGLB, ENSG00000290835, ENSG00000244167, AC004948.1, RPA3, UMAD1, ENSG00000283549, ENSG00000223867, LOC105375170, LINC02889, POLR1F, ENSG00000285592, ENSG00000234513, ENSG00000230658, KLHL7, CCDC126, CYCS, SNX10, ENSG00000253552, HOXA5,
ENSG00000286478, HIBADH, CREB5, AC005162.2, CPVL, MTURN, LOC105375216, MIR550A1, MIR550B1, NEUROD6, LSM5, RP9P, FKBP9, NPSR1-AS1, AC007652.1, HERPUD2, HERPUD2-AS1, AC007327.2, AOAH-IT1, SFRP4, AC004837.2, ENSG00000290065, MRPS24, YKT6, NPC1L1,
OGDH, ZMIZ2, H2AZ2, SEPTIN7P2, DDC, GRB10, SUMF2, CHCHD2, ZNF680, ENSG00000286456, ZNF92, CRCP, RNU6-313P, GTF2IP9, AC027644.3, ENSG00000271064, ENSG00000232546, POM121, AC211476.2, TRIM50, BAZ1B, ABHD11, POM121C, ENSG00000289059, ZP3,
CCDC146, ENSG00000214439, ENSG00000291121, PTPN12, PHTF2, ENSG00000232756, RPL13AP17, MAGI2-AS3, SEMA3A, ABCB4, ENSG00000105793, ENSG00000280440, CLDN12, ENSG00000273299, GATAD1, TMBIM7P, ENSG00000231170, RN7SL252P, DLX5, SDHAF3, ASNS, PDAP1, BUD31, CYP3A5, CYP3A51P,
AZGP1, AC004522.4, AC073842.1, MOSPD3, PSMC2, ENSG00000235354, ORC5, ENSG00000228393, NAMPT, NAMPT-AS1, LINC02577, HBP1, DNAJB9, THAP5, AC004014.1, ENSG00000180019, IFRD1, LOC128031837, ENSG00000288640, FOXP2, ENSG00000226962, MET, ING3, CPED1, POT1,
ENSG00000224897, IMPDH1, HILPDA, HILPDA-AS1, ENSG00000273184, ENSG00000241102, ENSG00000241573, LINC-PINT, TMEM140, STMP1, CREB3L2, RN7SKP223, ZC3HAV1, ENSG00000271537, BRAF, DENND11, SSBP1, WEE2-AS1, TRBV8-1, CLCN1, TPK1, AC006974.1, CUL1, AC005229.4, LOC728743,
ENSG00000285821, ENSG00000289418, MIR5707, AC136777.1, TDRP, DEFB1, ENSG00000250752, ERI1, PPP1R3B-AS1, ENSG00000248538, AC104964.4, MTMR9, AF131216.4, GATA4, MIR3926-1, MIR3926-2, LONRF1, DLC1, SLC7A2, MTUS1, AC027117.1, FGL1, LOC124900256, CSGALNACT1-AS1, CSGALNACT1,
DMTN, ENSG00000254064, PIWIL2, ENSG00000253125, PEBP4-AS1, PEBP4, CHILL1, STC1, ADAM28, MIR6876, KCTD9, CDCA2, RPLP1P9, ADRA1A, EPHX2, CLU, MIR6843, INTS9, HMBOX1, LINC02209, DCTN6, DCTN6-DT, AC137579.1, AP006545.2, RNU6-323P,
ENSG00000248585, DDHD2, AC084024.4, ENSG00000289104, ADAM9, TM2D2, AC087518.1, ENSG00000289853, SLC20A2, SMIM19, HGSNAT, AC064807.2, RB1CC1, ENSG00000288818, LYPLA1, MRPL15, LYN, RPS20, SNORD54, ENSG00000253603, SDR16C6P, AC104051.1, CA8, AC068389.3, ENSG00000253711,
ASPH, YTHDF3, LINC01299, PREX2, SULF1, AC111149.2, STAU2-AS1, HIGD1AP6, ENSG00000261618, ZBTB10, RPSAP47, FABP12, SLC10A5, ZFAND1, CHMP4C, RIPK2, PARAIL, OSGIN2, RNU6-925P, PIP4P2, AC087439.2, OTUD6B, OTUD6B-AS1, LRRC69, CIBAR1-DT,
AC084346.1, MIR378D2, CFAP418, UQCRB, UQCRB-AS1, MTDH, MATN2, SPAG1, RNF19A, ZNF706, GRHL2, GRHL2-DT, ENSG00000289048, UBR5, ENSG00000253633, KLF10, AZIN1, ENSG00000253320, ENSG00000289653, AC025370.1, SLC25A32, DCAF13, ENSG00000254644, AC087620.1, EIF3E,
EMC2, EBAG9, EBAG9UORF, SYBU, ENSG00000248050, MED30, EXT1, MAL2, ENPP2, RNA5SP277, ENSG00000271219, ENSG00000253819, ZHX2, AC016405.2, ENSG00000272384, AC104316.2, AC068228.3, ATAD2, FBXO32, RNF139, RNF139-DT, NDUFB9, TATDN1, NSMCE2, WASHC5,
TRIB1, ENSG00000253111, LINC00861, ENSG00000253438, PCAT2, MIR5194, EFR3A, NDRG1, KHDRBS3, AC040914.1, LINC02055, ENSG00000271959, ENSG00000253196, AC234917.1, OPLAH, SLC52A2, C8orf33, KANK1, SMARCA2, VLDLR, VLDLR-AS1, AL359095.1, RCL1, CD274, AL136980.1,
BRD10, MIR4665, RANBP6, LURAP1L-AS1, MPDZ, ENSG00000291185, CLCN3P1, SNAPC3, CCDC171, HAUS6, ENSG00000224854, IFT74, IFT74-AS1, ENSG00000225347, TZMP1, TOPORS, ENSG00000288684, NDUFB6, TMEM215, SMU1, NFX1, RNU4ATAC11P, UBAP1, RNA5SP282, LOC730098,
AL162231.2, ENSG00000261215, SPATA31G1, TMEM8B, HINT2, ZBTB5, FBXO10, ENSG00000223716, IGFBPL1, ENSG00000237557, ENSG00000234680, MIR1299, ENSG00000284471, TJP2, LINC01474, TRPM6, PCA3, VPS13A, VPS13A-AS1, TLE4, FRMD3, ENSG00000237529, RNU4-29P, KIF27, AGTPBP1,
ISCA1, CTSL, SPIN1, LOC124902204, ENSG00000289123, NFIL3, ENSG00000234537, SNORA84, MIR3651, IARS1, ZNF484, NINJ1, AL583839.1, AL360020.1, RNU6-669P, AL161729.2, ERCC6L2, AL133477.3, CDC14B, ZNF510, AL162385.2, ANP32B, AL359710.1, INVS, ZNF189,
MRPL50, RNF20, PGAP4, ENSG00000242111, FSD1L, ENSG00000279609, RAD23B, C9orf152, ENSG00000232896, ECPAS, ZNF483, HSDL2, ENSG00000230185, SNX30, SNX30-DT, ZFP37, BSPRY, AKNA, AL138895.1, LOC107987014, ASTN2, PHF19, C5, MIR4478, LHX6,
PTGS1, RC3H2, MIR181A2HG, ENSG00000289285, PPP6C, NIBAN2, ENG, EEIG1, AL360268.2, SLC25A25, CERCAM, SPTAN1, LOC101929270, TBC1D13, MIGA2, AL353803.5, LOC124900275, LOC124900284, PRRC2B, ENSG00000288841, AL160271.2, RALGDS, SURF4, ADAMTSL2, SARDH,
AL669970.3, LOC124902301, CARD9, ENSG00000289701, NALT1, LCN15, CCDC183, RABL6, CCDC183-AS1, PTGDS, ENSG00000284341, NRARP, EHMT1, ENSG00000255585, ARSL, ARSF, STS, TBL1X, PRPS2, MRPL35P4, ENSG00000289959, TCEANC, ASB9, BMX, CTPS2,
CDKL5, AL807740.1, SAT1, SAT1-DT, LOC127933115, EIF2S3, PCYT1B, TSPAN7, ENSG00000238123, CXorf38, NYX, CASK, NDP, EFHC2, ENSG00000235636, ZNF81, KCND1, CLCN5, HUWE1, ENSG00000228125, COX6CP12, AL158141.1, SNX12, RHOG2P, PIN4,
ENSG00000231549, MAGT1, PGK1, ZNF711, SATL1, TSPAN6, TAF7L, TIMM8A, AL035427.1, MORF4L2, ENSG00000231154, RADX, TSC22D3, NCBP2L, NXT2, PAK3, ALG13, PLS3, LONRF3, ENSG00000227864, UBE2A, NKRF, RPL39, LOC107985694, OCRL,
ENSG00000225046, OR11Q1P, MBNL3, ENSG00000232068, MIR505, TMEM185A, CETN2, ENSG00000232249, DUSP9, MECP2, VBP1, ENSG00000231988
